FoxO signaling pathway
Danio rerio, FishEnrichr library KEGG 2019

Set type: genes taking part in a curated pathway

Genes (165):
prkaa2 klf2a bcl2l11 pik3cd smad3a grb2b ins foxg1a g6pc1b gadd45bb plk1 map2k2a akt2l akt2 crebbpb mapk14a igf1ra hrasb pdpk1b irs2b igf1 stk11 araf gadd45ba egf
pik3cb mapk13 gadd45ga mapk1 tgfb1a sod2 csnk1e pik3r1 insrb prkab1a foxo4 prkaa1 foxo1b ptena zgc:171775 homer2 grb2a insb sgk2a bnip3 tgfbr2l cdkn1a sirt1 tgfbr1a grm1a
plk4 braf cdkn1ba prkag1 map2k2b nlk1 mapk3 gadd45aa nlk2 prkag2a zgc:55558 akt3a akt3b ccng2 grm1b stat3 rbl2 chuk prkag2b zgc:73226 agap2 faslg bcl6aa mapk9 ccnb2
g6pc1a.2 klf2b rag2 irs1 cat prkab2 il6 homer3b sgk2b akt1 ccnb1 s1pr4 tgfb2 foxo3a irs2a ptenb nras mapk12a fbxo25 irs4a prmt1 tgfb3 ccnd2a pik3ca tgfbr2b
sos2 smad2 g6pc1a.1 pck2 mdm2 hrasa prkab1b raf1a ep300a ccnb3 ccnd1 usp7 pik3r3b fbxo32 ikbkb prkag3b mapk11 tnfsf10 gabarapb homer1b sos1 pck1 setd7 il10 skp2
map2k1 ep300b insra pik3r2 bnip4 mapk14b crebbpa plk2a plk2b foxo3b mapk8a cdk2 tgfbr1b sgk3 mapk12b plk3 gabarapa foxo1a egfra mapk10 cdkn2d gadd45ab raf1b smad10a atm
g6pc3 sgk1 mapk8b rag1 gabarapl2 s1pr1 atg12 cdkn1bb tgfb1b prkag3a kras smad4a ccnb1l igf1rb il7r
